Organism: Homo sapiens
Source: CellMarker 2.0
Tissue: Liver
Condition: Liver Cancer

Marker genes (3):
- CD3G (CD3 gamma subunit of T-cell receptor complex): experiment (PMID 32849590)
- CD3D (CD3 delta subunit of T-cell receptor complex): experiment (PMID 32849590)
- CD3E (CD3 epsilon subunit of T-cell receptor complex): experiment (PMID 32849590)

Cell type: Pan‐T cell, Liver, Liver Cancer
Cell Ontology: CL:0000084
Papers: Leveraging Public Single-Cell and Bulk Transcriptomic Datasets to Delineate MAIT Cell Roles and Phenotypic Characteristics in Human Malignancies. Frontiers in immunology 2020 (PMID 32849590)
